Organism: Bos taurus
Source: Gene Ontology annotations
Aspect: cellular component
Evidence codes: IEA electronic annotation

Genes annotated directly (2):
- DLST (dihydrolipoamide S-succinyltransferase): part of, IEA
- DLD: part of, IEA

GO term: oxoadipate dehydrogenase complex
A multi-enzyme complex that catalyzes the oxidative decarboxylation of 2-oxoadipate to glutaryl-CoA, thereby acting in the final step of lysine and tryptophan catabolism in mitochondria. The complex comprises multiple copies of three enzymes referred to as E1, E2 and E3: 2-oxoadipate dehydrogenase (E1), dihydrolipoamide S-glutaryltransferase (E2) and dihydrolipoamide dehydrogenase (E3).
Identifier: GO:0160167
Synonyms: OADHC
Parent terms: is a alpha-ketoacid dehydrogenase complex; is a transferase complex
